Intestine_Su03_13genes
Homo sapiens, GeneSigDB

Table 2a. Summary of genes overexpressed in ESCC

Tissue: Intestine
Study organism: Human
Platform: Custom cDNA Array
Source paper: PMID 12873975, Table2a1

Genes (5):
CDC25B, FADD, FSCN1, HLA-B, SPARC
